Relations of Homo sapiens MAGEE1 in MSigDB transcription factor motif sets, through Pathway Commons

MAGEE1 has its expression controlled by NRF1.